Gene set: GOBP_B_CELL_MEDIATED_IMMUNITY
Species: Mus musculus
Database: MSigDB 2026.2.Mm, GO biological process
Description: B cell mediated immunity
Exact source: GO:0019724

Members (233):
6030468B19Rik, AI182371, Aicda, Aplf, Atad5, Batf, Bcl10, Bcl3, Bcl6, Btk, C1qa, C1qb, C1qc, C1ra, C1rb, C1s1, C1s2, C2, C3, C4a, C4b, C4bp, Card9, Ccr6, Cd19,
Cd226, Cd28, Cd40, Cd40lg, Cd46, Cd55, Cd70, Cd74, Cd81, Cfh, Clcf1, Cr1l, Cr2, Crp, Csf2rb, Csf2rb2, Ercc1, Exo1, Exosc3, Exosc6, Fas, Fcer1a, Fcer1g, Fcer2a, Fcgr1,
Fcgr2b, Fcgr3, Fcgr4, Fcmr, Fcrlb, Foxj1, Foxp3, Gimap3, Gimap5, Gm42742, H2-DMa, Hc, Hmces, Hpx, Hspd1, Icosl, Ifng, Igha, Ighd, Ighe, Ighg1, Ighg2b, Ighg2c, Ighg3, Ighm,
Ighv1-11, Ighv1-12, Ighv1-15, Ighv1-16, Ighv1-22, Ighv1-23, Ighv1-24, Ighv1-26, Ighv1-31, Ighv1-34, Ighv1-39, Ighv1-4, Ighv1-42, Ighv1-43, Ighv1-47, Ighv1-5, Ighv1-50, Ighv1-53, Ighv1-54, Ighv1-55, Ighv1-56, Ighv1-58, Ighv1-61, Ighv1-62-3, Ighv1-63,
Ighv1-64, Ighv1-66, Ighv1-67, Ighv1-7, Ighv1-72, Ighv1-75, Ighv1-76, Ighv1-77, Ighv1-78, Ighv1-80, Ighv1-81, Ighv1-82, Ighv1-84, Ighv1-85, Ighv10-1, Ighv10-3, Ighv11-1, Ighv11-2, Ighv12-3, Ighv13-2, Ighv14-1, Ighv14-2, Ighv14-3, Ighv14-4, Ighv16-1,
Ighv2-2, Ighv2-3, Ighv2-4, Ighv2-5, Ighv2-6, Ighv2-6-8, Ighv2-7, Ighv2-9, Ighv2-9-1, Ighv3-1, Ighv3-3, Ighv3-4, Ighv3-5, Ighv3-6, Ighv3-8, Ighv4-1, Ighv5-12, Ighv5-12-4, Ighv5-16, Ighv5-17, Ighv5-4, Ighv5-6, Ighv5-9, Ighv6-3, Ighv6-4,
Ighv6-5, Ighv6-6, Ighv6-7, Ighv8-11, Ighv8-12, Ighv8-13, Ighv8-2, Ighv8-4, Ighv8-5, Ighv8-6, Ighv8-8, Ighv8-9, Ighv9-1, Ighv9-2, Ighv9-3, Ighv9-4, Iglc1, Iglc2, Iglc3, Igll1, Il13ra2, Il2, Il27ra, Il2rb, Il4,
Il4ra, Il9, Il9r, Inpp5d, Irf7, Kmt5b, Kmt5c, Lig4, Lta, Mad2l2, Mir181b-1, Mir181b-2, Mlh1, Msh2, Msh6, Myd88, Nbn, Ndfip1, Nectin2, Nfkbiz, Nod2, Nsd2, Parp3, Paxip1, Pcyt1a,
Pirb, Pms2, Prkcd, Ptpn6, Ptprc, Rif1, Rnf168, Rnf8, Sanbr, Shld1, Shld2, Shld3, Slc15a4, Stat6, Supt6, Susd4, Swap70, Tbx21, Tcirg1, Tfrc, Tgfb1, Tnf, Tnfsf13, Tnfsf4, Traf3ip2,
Trem2, Trex1, Trp53bp1, Ung, Xcl1, Xrcc4, Zp3, Zp3r
